Arpc1b
Mus musculus, miEAA, miRTarBase mature

microRNAs (2):
- mmu-miR-9-5p
- mmu-miR-124-3p
